Set: 500 genes up-regulated by SARS-CoV-2 in human NHBE cells from GSE147507
Species: Homo sapiens
Database: Enrichr library COVID-19 Related Gene Sets 2021
Study: GSE147507
Set type: gene sets from coronavirus studies: infection signatures, host interactors and screen hits
Resource: https://maayanlab.cloud/covid19/

Genes (486):
PSMB9, HMGB3, PLA2G4C, B4GALT1, VNN3P, CCT5, STARD5, RHCG, SH3PXD2B, CES1, IL32, RELB, TUBB, IL6, SAMD4A, TUBA1C, C1S, HDAC7, BIK, SLC25A37, MRPS21, FAM50A, USB1, MYC, MARCKSL1,
EPB41L3, RHOC, ALAS1, UBE2L6, MAST4, HAS3, NCF2, CSRP1, ADRB2, IFNGR2, GJB3, PRDM1, MMP13, OTUB2, ANXA6, SOD2, TNFRSF10A, HYOU1, SAMHD1, VNN1, SH3KBP1, SLC6A14, PODXL, PARP14, CSTB,
DRAM1, PLAU, C1QTNF1, MX2, TUBA1B, ADAMTSL4, EPSTI1, TUBB3, HSD17B2, ICAM1, NCOA7, FNDC4, PCSK9, FERMT1, ELOVL1, PWP2, LIF, CWH43, RND1, KIF3C, CXCL5, SERPINB1, HMGCS1, CXCL2, SMTN,
SQLE, CSF3, OAS2, PPP1R15A, DTX3L, MYEOV, KLHL18, LAP3, CEACAM19, P2RY6, ARHGAP25, TUBB2A, EFHD2, LIG3, MRGPRX3, BID, ADAM19, NEDD9, NAA10, CSF2, CXCL16, SPRY4, GPR176, TRIM14, CDA,
SAMD9L, EHD1, BTG1, TNFAIP2, GJB4, OSBP2, STK10, FEZ1, STAT1, GNA12, TNIP2, ZNF169, INHBA, TNC, POU2F2, AKR1B1, NFKB2, IVL, SACK1G, PRSS3, E2F4, KRT6B, CHST2, EFNA1, DHCR7,
C1R, CDC34, ALOX15B, PARP9, FN1, SAT1, ISG20L2, LAMC2, ULBP2, CORO1A, COPG1, TAP2, ST3GAL5, PTAFR, FBXW10B, TNFSF14, HBEGF, HDGF, PLK3, NFKBIA, TUBA4A, TUBG1, LTBP2, NDRG2, CCL20,
PFDN6, SAA2, MYPN, KRT4, STC1, HYI, SBNO2, RANGAP1, PLAT, GBP5, SPMIP8, VEGFC, PPP2R1A, SERPINB2, PNP, SH3RF2, MYO1C, FUT3, CD74, PLEK2, MMP10, CFB, SDC4, PSMB8, OAS3,
PSTPIP2, RRP1, THSD1, CCT7, AFAP1L1, SEMA4B, FAHD2A, DUSP1, RHOF, PSME2, IGFBP3, RAET1L, POLR3E, NFKBIE, HSD11B1, EVA1C, CXCL1, PDZK1IP1, CD99, MICAL2, SPRR1A, S100P, IL36G, SAA1, SIPA1L1,
HMOX2, GABRP, PPIF, STK25, RIPK3, ALDH1A3, C3, IRF9, HELZ2, MUC21, ANGPTL4, CXCL3, B4GALT2, ENO2, XAF1, VEGFA, MOGS, UPP1, COL12A1, IDI1, TUFM, ARHGEF2, PXDN, NDUFB8, OGDH,
IFI27, S100A7, ANXA9, NECAP2, TGM5, BLTP2, TMEM147, ZC3H12A, LGALS9, LCN2, CSGALNACT1, BTG3, MPV17L2, MLLT11, ATP1B1, CDCP1, TICAM1, SLC43A3, SERPINB8, POLB, S100A12, SLC13A5, CTPS1, IRF7, ZFP57,
ANXA1, TRIM47, ZSWIM4, SMOX, UCK2, LSS, ZC3H12C, PRELID2, SACK1A, SULT2B1, STAP2, DAPP1, TNFAIP1, MX1, SLC25A28, FST, RBFA, ZBED2, LGALSL, IFIH1, B4GALNT2, MICA, IFITM2, XDH, ZG16B,
HERC6, TRIB2, HK2, KRT16, IFI44, F3, MAP2K3, SERPINB4, CCDC24, MMP1, TGM2, PQBP1, SEMA7A, HEPHL1, TLCD1, FSTL3, FLII, MYO1B, RRP9, IFI35, OAS1, IFIT1, ERRFI1, CDC25B, SERHL2,
HSH2D, CARHSP1, DUOX2, IFIT3, BPGM, CD82, PSMC3, PDIA5, UPK2, ZP3, KRT23, NAGK, CSNK1E, MLKL, MAP3K8, SEMA6A, IL1A, TGFA, GNA15, COL8A1, NCCRP1, HYAL1, ASB2, HCAR3, TRIM21,
WWC1, CSRNP1, STAT2, IFI6, LPXN, SOCS3, FHDC1, PML, LYN, BIRC3, TRAF3, ATF4, MICB, STOML1, SLC11A2, PLSCR1, PLAUR, N4BP3, FAM167A, LETM1, MFSD2A, IRAK2, RHOV, IFI44L, CDC42EP2,
IL7R, RFTN1, SHB, STAT5A, NEURL1B, HIVEP2, TUBB4B, AFAP1, PDGFB, GTPBP2, SLAMF9, TRIM25, TRIM16, BCL2A1, FOSL1, ASS1, PLEKHG7, EREG, ETS1, TTC9, ISG15, LAMP3, TFPI2, NFKBIZ, TYMP,
MYO10, TINF2, MTSS1, CSTA, KRT17, FLNB, TPCN1, SPRR2E, LTB, RIGI, PGLYRP4, SLFN5, IRAK3, TUBA1A, IL1B, ITGB3, TNIP1, DDX28, NAMPT, PDPN, CRCT1, PRELID1, MMP9, DTX2, LDLR,
MAOA, NLRP1, TAP1, GLRX, PPP4R1, PI3, BCL3, TMEM171, CXCL6, AKAP12, BMAL2, S100A8, NRCAM, GJB2, CTSC, PARP12, IGFL1, SLPI, SRM, DUSP4, TNF, MSN, NOP2, TOR1B, SGPP2,
MRPL12, CYP27B1, HHIPL1, AMPD3, KRT75, KRT24, SMAD3, IFITM1, PTGS2, LAMB3, ZNF319, TNFSF15, TMEM51, TRIML2, RAB11FIP1, ACLY, RBMS2, KCTD11, WNT7A, IER3, FNDC3B, FUT2, S100A9, RELT, SLC2A6,
SPRR1B, G0S2, LIPG, NBPF14, TGM1, IL1RN, TLR2, OSMR, USP54, ACTN1, PSMD2, SERPINA3, EPHA2, IFNGR1, EDN1, IFITM3, NUAK2, ENTPD3, ADAM8, SPRR2A, RNF122, TNFAIP3, ADAM28, ITGA5, MAFF,
FXYD5, NFKB1, IZUMO4, FDPS, ARF4, KYNU, ANXA3, BST2, SPRR2D, IKBKE, BMP2
